# arthritis, juvenile

Organism: Homo sapiens
Source: Harmonizome dataset GAD Gene-Disease Associations
Set type: disease
Association: gene-disease associations curated from genetic association studies
Measurement: genetic association by data aggregation from genome-wide association and other genetic association studies

disease cluster belonging to disease group immune (Genetic Association Database)

Genes (16):
- CALCR (calcitonin receptor)
- CRH (corticotropin releasing hormone)
- CYP19A1 (cytochrome P450 family 19 subfamily A member 1)
- ESR1 (estrogen receptor 1)
- HLA-A (major histocompatibility complex, class I, A)
- HLA-DQA1 (major histocompatibility complex, class II, DQ alpha 1)
- HLA-DQB1 (major histocompatibility complex, class II, DQ beta 1)
- HLA-DRB1 (major histocompatibility complex, class II, DR beta 1)
- MIF (macrophage migration inhibitory factor)
- PRL (prolactin)
- PSMB8 (proteasome 20S subunit beta 8)
- SERPINA6 (serpin family A member 6)
- TNF (tumor necrosis factor)
- TNFRSF1A (TNF receptor superfamily member 1A)
- TNFRSF1B (TNF receptor superfamily member 1B)
- VDR (vitamin D receptor)
